Transcription factor: Sox2 (SRY-box transcription factor 2)
Species: Rattus norvegicus
Database: TransmiR v3, literature

Repressed microRNAs (2):
- rno-mir-145: PMID 24257626
- rno-mir-223: hypertrophic neonatal rat cardiomyocytes, ChIP; PMID 29110214
